Organism: Dictyostelium discoideum
Source: Gene Ontology annotations
Aspect: molecular function
Evidence codes: IBA biological aspect of ancestor

Genes annotated directly (1):
- tkrA (2-keto-D-gluconate reductase): enables, IBA

GO term: glyoxylate reductase (NADPH) activity
Catalysis of the reaction: glycolate + NADP+ = glyoxylate + NADPH + H+.
Identifier: GO:0030267
Parent terms: is a glyoxylate reductase activity
